GO term: nuclear pore
Species: Saccharomyces cerevisiae S288C
Database: Gene Ontology annotations
Description: A protein complex providing a discrete opening in the nuclear envelope of a eukaryotic cell, where the inner and outer nuclear membranes are joined.
Identifier: GO:0005643
Synonyms: NPC; nuclear pore complex; nucleopore
Parent terms: is a nuclear protein-containing complex; part of nuclear envelope
Child terms with annotated genes: nuclear pore outer ring (7); nuclear pore inner ring (4); nuclear pore linkers (2); nuclear pore central transport channel (14); nuclear pore cytoplasmic filaments (11); nuclear pore nuclear basket (10); nuclear pore transmembrane ring (3)
Aspect: cellular component
Evidence codes: IBA biological aspect of ancestor; IDA direct assay; IEA electronic annotation; IPI physical interaction; NAS non-traceable author statement

Genes annotated directly (39):
- ASM4 (FG-nucleoporin ASM4): part of, IDA PMID:10684247; NAS PMID:29539637; IDA PMID:9864357; IEA
- CEX1 (COPI-interacting protein CEX1): part of, IDA PMID:17203074; IPI with NUP116 PMID:17203074
- DYN2 (dynein light chain): part of, NAS PMID:29539637; IEA
- GLE1 (nucleoporin GLE1): part of, IDA PMID:10684247; IDA PMID:15459192; NAS PMID:29539637; IEA
- GLE2 (RNA export factor GLE2): part of, IDA PMID:10684247; NAS PMID:29539637; IDA PMID:8970155; IBA; 1 more
- MEX67 (Mex67p): part of, IDA PMID:31753862
- MLP1 (Mlp1p): part of, NAS PMID:29539637; IBA; IEA
- MLP2 (Mlp2p): part of, NAS PMID:29539637; IBA; IEA
- NDC1 (Ndc1p): part of, NAS PMID:29539637; IDA PMID:9864355; IEA
- NIC96 (linker nucleoporin NIC96): part of, IDA PMID:10684247; NAS PMID:29539637; IDA PMID:7688296; IEA; 1 more
- NSP1 (FG-nucleoporin NSP1): part of, IDA PMID:10684247; IDA PMID:2112428; NAS PMID:29539637; IEA
- NUP1 (FG-nucleoporin NUP1): part of, IDA PMID:10684247; IDA PMID:11046143; IDA PMID:2190694; NAS PMID:29539637; 2 more
- NUP100 (FG-nucleoporin NUP100): is active in, IDA PMID:10684247; IDA PMID:8195299 | part of, IDA PMID:10684247; NAS PMID:29539637; IDA PMID:8195299; IEA
- NUP116 (FG-nucleoporin NUP116): part of, IDA PMID:10684247; IDA PMID:1385442; NAS PMID:29539637; IEA
- NUP120 (Nup120p): part of, IDA PMID:10684247; NAS PMID:29539637; IBA; IEA
- NUP133 (Nup133p): part of, IDA PMID:10684247; NAS PMID:29539637; IEA
- NUP145 (nucleocytoplasmic transporter NUP145): part of, IDA PMID:10684247; IEA
- NUP157 (Nup157p): part of, IDA PMID:10684247; NAS PMID:29539637; IEA
- NUP159 (FG-nucleoporin NUP159): part of, IDA PMID:10684247; NAS PMID:29539637; IDA PMID:7642562; IDA PMID:7744966; 1 more
- NUP170 (Nup170p): part of, IDA PMID:10684247; NAS PMID:29539637; IEA
- NUP188 (Nup188p): part of, IDA PMID:10684247; NAS PMID:29539637; IEA
- NUP192 (Nup192p): part of, IDA PMID:10684247; NAS PMID:29539637; IEA
- NUP2 (nucleoporin NUP2): part of, NAS PMID:29539637; IEA; IBA
- NUP42 (FG-nucleoporin NUP42): part of, IDA PMID:10610322; IDA PMID:10684247; NAS PMID:29539637; IDA PMID:7634338; 1 more
- NUP49 (FG-nucleoporin NUP49): part of, IDA PMID:10684247; IDA PMID:1385442; NAS PMID:29539637; IEA
- NUP53 (FG-nucleoporin NUP53): part of, IDA PMID:10684247; IDA PMID:11071914; NAS PMID:29539637; IDA PMID:9864357; 1 more
- NUP57 (FG-nucleoporin NUP57): part of, IDA PMID:10684247; NAS PMID:29539637; IEA
- NUP60 (FG-nucleoporin NUP60): part of, IDA PMID:10684247; NAS PMID:29539637; IBA; IEA
- NUP82 (linker nucleoporin NUP82): part of, IDA PMID:10684247; NAS PMID:29539637; IDA PMID:7559751; IBA; 1 more
- NUP84 (Nup84p): part of, IDA PMID:10684247; NAS PMID:29539637; IEA
- NUP85 (Nup85p): part of, IDA PMID:10684247; NAS PMID:29539637; IEA
- POM152 (Pom152p): part of, NAS PMID:29539637; IDA PMID:7559775; IDA PMID:8138573; IDA PMID:9988776; 1 more
- POM33 (nucleoporin POM33): part of, IDA PMID:20498018; IEA
- POM34 (Pom34p): part of, IDA PMID:10684247; NAS PMID:29539637; IEA
- SEC13 (GTPase-activating protein SEC13): part of, NAS PMID:29539637; IEA
- SEH1 (Seh1p): part of, IDA PMID:10684247; NAS PMID:29539637; IEA
- SUS1 (Sus1p): part of, IDA PMID:14718168; IEA
- ULP1 (SUMO protease ULP1): is active in, IDA PMID:12471376
- VPS4 (AAA family ATPase VPS4): part of, NAS PMID:16505166

Genes annotated directly: part of, IEA (7):
- KAP123 (karyopherin KAP123)
- KAP95 (karyopherin beta)
- KAP104 (Kap104p)
- PER33 (Per33p)
- SXM1 (Sxm1p)
- DBP5 (ATP-dependent RNA helicase DBP5)
- GFD1 (Gfd1p)

Genes annotated directly: part of, IBA (5):
- GSP1 (Ran GTPase GSP1)
- GSP2 (Ran GTPase GSP2)
- LOS1 (Ran GTPase-binding protein LOS1)
- YRB1 (Ran GTPase-binding protein YRB1)
- YRB2 (Yrb2p)

Further genes annotated to more specific terms (4):
SAC3 MTR2 PML39 NTF2
